Organism: Mus musculus
Source: Gene Ontology annotations
Aspect: biological process
Evidence codes: ISS sequence or structural similarity

Genes annotated directly (1):
- Bco2 (beta-carotene oxygenase 2): involved in, ISS

GO term: lycopene catabolic process
The chemical reactions and pathways resulting in the breakdown of lycopene.
Identifier: GO:1901176
Synonyms: lycopene breakdown; lycopene catabolism; lycopene degradation
Parent terms: is a carotene catabolic process
